Organism: Xenopus laevis
Source: Alliance of Genome Resources disease annotations
Evidence codes: IEA electronic annotation

Associated genes (8):
- ddr2.L (discoidin domain receptor tyrosine kinase 2 L homeolog): implicated via orthology, IEA based on DDR2 (Hsa)
- ddr2.S (discoidin domain receptor tyrosine kinase 2 S homeolog): implicated via orthology, IEA based on DDR2 (Hsa)
- ddr2l.S (discoidin domain receptor tyrosine kinase 2 like S homeolog): implicated via orthology, IEA based on DDR2 (Hsa)
- fgf2.L (fibroblast growth factor 2 L homeolog): implicated via orthology, IEA based on FGF2 (Hsa)
- fgf2.S (fibroblast growth factor 2 S homeolog): implicated via orthology, IEA based on FGF2 (Hsa)
- serpinf1.L (serpin peptidase inhibitor, clade F (alpha-2 antiplasmin, pigment epithelium derived factor), member 1 L homeolog): implicated via orthology, IEA based on SERPINF1 (Hsa)
- tnfaip6.L (TNF alpha induced protein 6 L homeolog): implicated via orthology, IEA based on TNFAIP6 (Hsa)
- tnfaip6.S (TNF alpha induced protein 6 S homeolog): implicated via orthology, IEA based on TNFAIP6 (Hsa)

Disease: corneal neovascularization
New blood vessels originating from the corneal veins and extending from the limbus into the adjacent CORNEAL STROMA. Neovascularization in the superficial and/or deep corneal stroma is a sequel to numerous inflammatory diseases of the ocular anterior segment, such as TRACHOMA, viral interstitial KERATITIS, microbial KERATOCONJUNCTIVITIS, and the immune response elicited by CORNEAL TRANSPLANTATION.
Identifier: DOID:11382
Synonyms: Corneal Angiogenesis; Corneal Neovascularizations
Parent terms: is a corneal disease; is a keratitis; is a Ocular Neovascularization
